Organism: Sus scrofa
Source: Gene Ontology annotations
Aspect: cellular component
Evidence codes: IBA biological aspect of ancestor; IEA electronic annotation

Genes annotated directly (3):
- LAMB2: part of, IBA; IEA
- LAMA1: part of, IEA
- LAMB4: part of, IBA; IEA

Genes annotated directly: part of, IBA (4):
MEGF9, LAMB3, NTN4, LAMB1

Further genes annotated to more specific terms (7):
- LAMA5
- LAMC3
- LAMA4
- LAMC2
- LAMA2
- LAMA3
- LAMC1

GO term: laminin trimer
A large, extracellular glycoprotein complex composed of three different polypeptide chains, alpha, beta and gamma. Provides an integral part of the structural scaffolding of basement membranes.
Identifier: GO:0043256
Parent terms: is a extracellular protein-containing complex; part of laminin network
Child terms with annotated genes: laminin-111 trimer (2); laminin-211 trimer (3); laminin-121 trimer (3); laminin-221 trimer (2); laminin-332 trimer (3); laminin-311 trimer (3); laminin-321 trimer (2); laminin-411 trimer (3); laminin-421 trimer (2); laminin-511 trimer (3); laminin-521 trimer (2); laminin-213 trimer (3); laminin-3B32 trimer (3); laminin-423 trimer (2); laminin-522 trimer (2); laminin-523 trimer (2)
